GO term: negative regulation of DNA-templated transcription
Species: Dictyostelium discoideum
Database: Gene Ontology annotations
Description: Any process that stops, prevents, or reduces the frequency, rate or extent of cellular DNA-templated transcription.
Identifier: GO:0045892
Synonyms: down regulation of transcription, DNA-dependent; down-regulation of transcription, DNA-dependent; downregulation of transcription, DNA-dependent; negative regulation of cellular transcription, DNA-dependent; negative regulation of transcription, DNA-dependent; negative regulation of transcription, DNA-templated
Parent terms: is a regulation of DNA-templated transcription; is a negative regulation of RNA biosynthetic process
Regulates: negatively regulates DNA-templated transcription
Child terms with annotated genes: negative regulation of transcription by RNA polymerase II (26); negative regulation of transcription by RNA polymerase III (1); negative regulation of DNA-templated transcription, elongation (3)
Aspect: biological process
Evidence codes: IBA biological aspect of ancestor; IEA electronic annotation; IMP mutant phenotype; ISS sequence or structural similarity

Genes annotated directly (8):
- DDB_G0285057 (hypothetical protein): involved in, IBA
- DDB_G0284007 (hypothetical protein): involved in, IBA
- dstA (signal transducer and activator of transcription family protein): involved in, IMP (negatively regulates sorocarp stalk cell differentiation) PMID:10393118; IEA
- jcdG (cupin region-containing protein): involved in, ISS
- dstB (signal transducer and activator of transcription family protein): acts upstream of or within, IMP PMID:14701681 | involved in, IEA
- dstC (signal transducer and activator of transcription family protein): involved in, IMP PMID:11336701; IEA
- DDB_G0284799 (CHCH domain-containing protein): involved in, ISS
- DDB_G0281039 (hypothetical protein): involved in, IBA

Genes annotated directly: involved in, IEA (10):
- DDB_G0268678 (TH1 family protein)
- DDB_G0272186 (TPR_1 repeat-containing protein)
- DDB_G0272620 (hypothetical protein)
- DDB_G0274013 (hypothetical protein)
- DDB_G0277341 (PHD zinc finger-containing protein)
- DDB_G0277543 (CCCH-type zinc finger-containing protein)
- DDB_G0278015 (UPF0682 family protein)
- DDB_G0284195 (hypothetical protein)
- hira (TUP1-like enhancer of split)
- sir2D (NAD(+)-dependent deacetylase, silent information regulator protein family protein)

Further genes annotated to more specific terms (25):
DDB_G0281045, DDB_G0283793, DDB_G0282385, maf1, rmp, DDB_G0293562, gtaT, gtaX, tupA, DDB_G0275433, DDB_G0293590, rblA, DDB_G0288747, DDB_G0284289, DDB_G0286805, DDB_G0267732, DDB_G0280261, mybA, gtaQ, tcf25, dr1, med7, mybS, DDB_G0285389, spt5
